retinitis pigmentosa with or without situs inversus
Xenopus tropicalis, Alliance of Genome Resources disease annotations

A retinitis pigmentosa that has material basis in mutation in the ARL2BP gene on chromosome 16q13.

Identifier: DOID:0110419
Synonyms: ARL2BP-RELATED CONDITION; retinitis pigmentosa 82; retinitis pigmentosa 82 with or without situs inversus; RP82
Parent terms: is a autosomal recessive disease; is a retinitis pigmentosa
Evidence codes: IEA electronic annotation

Associated genes (1):
- arl2bp (ARF like GTPase 2 binding protein): implicated via orthology, IEA based on ARL2BP (Hsa), Arl2bp (Mmu)
